# KIN (Kin17 DNA and RNA binding protein)

Organism: Homo sapiens
Source: ChEA3 tissue library, urinary
Content: genes co-expressed with the factor in samples of this tissue

Co-expressed genes (300):
ZNF557, USP8, PAAF1, MPLKIP, NSRP1, RBM28, ZNF675, GPALPP1, CFAP107, P2RX5-TAX1BP3, AP4S1, CEP43, ZBTB8B, ORC6, TRAPPC2, ZNHIT3, C2orf81, BCAS4, MYCBPAP, FAM221A, NKAP, TRMT10B, CYP1A2, ZNF568, GOSR1,
A1BG, ZNF835, DNAJC24, ZNF891, LYRM4, SAG, FAM227A, ZNF674, MOGAT3, C3orf62, RAD51D, ZNF793, UQCRHL, RPLP0P2, ZNF26, NME6, ZNF431, HINFP, PCDHGA8, SLC25A53, RP1-217P22.2, MRNIP, HYPK, MTO1, RPS6KA5,
AGO3, ASB18, DRC8, OPRD1, RPAIN, MITD1, ZNF397, RP11-44F14.1, SLC11A1, CCDC62, TCEANC2, C12orf43, MAPKAPK5, ZNF70, MPV17L, ADGRD2, OR51E2, LYRM7, ZNF774, SCAI, ZBTB8A, PCBD2, GPR82, SCAND2P, MED17,
GFI1B, OR7D2, TUBD1, C5AR2, PCSK7, METTL21A, UFD1, FBXO48, MTPAP, CHST12, XPNPEP3, CERS5, TLCD2, RP4-701O16.5, PTGES3L, RNFT2, ZBTB25, SLC24A4, RPP14, IL12RB1, HDIP1, ATP6V0A2, DZANK1, TAF8, RP11-111M22.2,
HNRNPA1P54, ZNF382, CSF2RA, DHODH, THAP6, GTF2IRD2, HAMP, RNF115, PSMD9, RP11-1016B18.1, RILPL1, ZNF620, POLN, DRAXIN, ZNF713, UBXN2A, TVP23C, EIF4E, CCDC38, RP11-286N22.8, ZNF829, ORC4, SSTR2, RP11-270M14.1, SLC13A5,
TCEANC, MORN3, AP1M1, PRAM1, GK5, STRC, NCMAP, KCNA7, SLC19A4P, PSMG4, TMEM68, CA6, CRLF3, ZNF483, ZC3H14, VPS53, LETM2, TMEM67, CIROZ, PANO1, FRRS1L, SLC60A2, NRDE2, CRX, SCN3B,
ZNF506, FCAR, IARS2P1, GRM6, ZNF8, LINC02210, HEMK1, GABPB2, GFOD2, TAS2R4, FAAP24, ZNF570, AP006285.1, AP006285.2, NDUFAF5, ZNF677, KIR3DX1, MPIG6B, TYW5, ZNF445, ZCCHC8, SPN, YWHAQP5, ARL17B, CA5A,
SLC35E3, BEND2, AP5S1, AC016712.1, NCBP3, SPATA31C1, CFAP97D1, AMD1P4, PLA2G2C, STKLD1, ATAD3C, ZNF383, ZNF766, ZNF273, TSLIG3C, DNAL1, ZNF843, CTD-2521M24.4, CEP41, MED28, SAR1B, HERC4, RP3-499B10.3, LRCH3, LY9,
CNKSR3, MLANA, CABP4, RP11-386I23.1, LRIG2, CTCFL, RBM22P2, ETF1P2, SPP2, DNAAF6, RP11-229P13.2, CENATAC, NEK5, GMEB1, P2RX4, WDR31, SMYD4, METTL6, CTD-2026D20.3, CTD-2206N4.4, FAM177A1, TRIM72, TSLIG1, DNAAF1, AACS,
CEP89, USP29, ZNF556, LAT2, ZC3H8, LSM8, ARL11, USHBP1, ABCB9, TRIM73, CEP112, TMEM266, RDH13, TCF23, CD226, TOR1AIP2, ZNF814, ZNF430, MSANTD1, ZNF549, PRR27, SLC25A45, LRRC36, C9orf85, C12orf76,
ELMOD3, LLPH, ZNF714, TM2D1, N4BP2L2, DPH6, ZNF7, RP11-169L17.3, CEACAM8, C2orf92, PLA2G2D, MDM4, SH2D6, RPS6P20, POM121L7P, MIXL1, TMEM236, GTF2IP11, FBXL20, TMEM170A, MRPS17P1, ABHD1, ZNF347, PSPN, SLC25A16,
COX18, C1orf167, HAUS3, DNAJC5B, GNAI3, RP11-307A17.2, PAPOLG, NLRP12, PMCHL1, ABHD18, RP11-586D19.1, TMEM192, CEP76, EXOSC6, ESCO1, CCL16, RP5-994D16.11, SNRPD1, AC111200.2, TSPAN31, RP11-644F5.10, PSTK, RP11-483G21.3, STMND1, MYO18A
